molecular layer of S
Mus musculus (genes given as human orthologs), Harmonizome dataset Allen Brain Atlas Adult Mouse Brain Tissue Gene Expression Profiles

Set type: tissue
Association: gene-tissue associations by differential expression of gene across tissues
Measurement: gene expression by in situ hybridization

High expression (343):
EGLN3 MDM4 FBXO22 GPN1 EIF3E SLC24A3 SLC1A1 EPHA6 ZFP90 ERN2 GPR161 MED24 INSIG2 NFKBIZ NBEA PABPC5 HEBP1 RPL19 SORBS1 RSF1 TSPAN13 RPL22 CBR4 STK38 ELK1
RPL14 ASH1L DGKG TMEM200A PJA2 NR3C2 ALOX12B PITX1 GMPPB GPKOW ARL15 SPINK8 PTPRU ROGDI LACC1 RAP2A PLPBP RAB8B SDHB NOTUM CBLB SLC9A2 FIBCD1 PCGF6 GRIN2A
RBM22 SNRNP40 BRD7 TNRC6C NDST3 CHRD ENTREP2 AASDH SERTM1 ZRANB3 IQGAP2 HNRNPK SLIT3 SENP2 GLIS3 PDHA1 FUCA1 CENPF ZNF260 WARS2 CLDN23 BMAL2 POLE4 FAM32A KSR1
HSH2D CPSF6 DDX54 KPNA3 XPOT COX20 FLJ22184 CHL1 SKAP2 AREL1 AP3B2 SSTR4 CALN1 HCN1 RGS14 GNG10 NCBP1 DEPDC1B SLC26A4 NDST4 CD68 WDR13 BHLHE40 ARPC5 LAG3
PPFIA2 SMARCD3 GRIA1 IPO11 IL1R1 DARS1 GAPDHS MYADM MMD2 ADCY9 FCRL1 GRP UBXN2B COQ8A PLPPR4 ZDHHC23 TCEAL5 AFG3L2 L3MBTL3 CDH20 BRAF TUT7 GPD2 CPOX DIO3
PDE11A SSNA1 SCN8A CNKSR2 ATP6V1F NRP1 SLC4A7 APEX1 GOSR1 PLEKHA2 FAM135B TNPO3 CNOT7 DIMT1 DCTN2 CTTN SIPA1L3 RYR2 ADGRB3 LCT NEUROD6 TAOK1 TLE3 RAMP1 JPH1
IGSF8 SNX25 PCSK5 DSCAML1 RPS25 C12orf57 TRPC4 ANAPC16 TASOR CPE PKP2 CRIM1 GALNT18 SLC25A51 KLK8 ZBTB16 RAPGEF5 DAPK1 THPO MATN2 NSMCE3 GPR21 TRDMT1 JAZF1 ABCE1
SPNS2 TMEM74 EHD3 CNEP1R1 ABI1 ZNF706 MTMR1 SEC23IP ARHGEF26 CSTF2T IP6K1 OAZ3 FANCD2 POLA2 KCNJ3 EPHA7 COPZ2 DPH1 SH3BP5 PARM1 MSL2 CDK12 RPS15A CAP1 LRTM1
TMEM150C FEM1A RALGAPA1 CNIH3 SLC2A9 DOCK4 CD47 NUDT16L1 ATP5PD RBM10 FYCO1 TDO2 CACNG8 VSTM2B PIP5K1B AKT3 TRAIP API5 GRINA PHF7 DDX25 PSMD6 PCDH20 PLXNA2 GABRA5
TSPYL1 CDC40 ELMO2 TNFRSF25 RCHY1 ETV5 PODNL1 NDEL1 RNF2 SMOC2 CDK7 EIF3G NMT1 TIMM21 FOXN2 GABRA2 ARHGAP39 SCN3B KCNJ6 SLC8A1 DDHD2 VPS13C MARCHF9 MATR3 C11orf97
TMEM232 CAMKK1 OTUB2 NUCKS1 ST6GALNAC3 ALAS1 ECHDC2 A1CF CRLF1 SORT1 COG4 ZNF236 FEZF2 OLA1 UQCRC2 CDH9 FANCG ZNF830 GPD1 ACOT13 THAP11 NDUFAF3 TMEFF1 IL12A MAN1A1
EXTL1 NPR3 MICAL2 F2RL1 ATP5MK LXN GINS3 LRFN2 SNX2 BANF1 PRR29 PRKAG2 BMS1 KNSTRN CLOCK DPPA5 PRNP ARPC1A PLEKHG5 RIPOR1 TVP23B ARL6IP5 MAPK7 MACC1 TIA1
ANKZF1 FRAS1 TIPE3 MRPL11 PIBF1 DTWD1 CD207 RRAS2 LIPN PFKFB2 UIMC1 CHST1 ABHD17C JPH4 CPS1 SPON1 ZDHHC7 ZBTB33 ZNF648 COBLL1 FLAD1 AMDHD1 PTPRG FAM220A ZHX3
PEA15 DUSP4 NIFK ITPKA GTF2H4 OPN4 CPNE6 PRRC1 HSPBAP1 TLE1 NCOR1 MAGEB5 GNAQ F7 CTSG ESYT2 PRKRIP1 UNC5A

Low expression (302):
MMP27, RRAD, SLCO1B3, KLHDC8B, C5orf46, SPATC1L, VWA5B2, CTNNAL1, MARVELD3, WDFY4, DCK, SPOCK1, GRIA4, SIT1, ENDOG, TMEM45A, C1orf50, PATE2, SPRYD7, ANO6, OR7A17, TCEAL7, SPATA20, SACK1E, DOK7,
SCRN1, RTL8B, WBP2NL, IQCF1, GTF2IRD1, FERMT3, STRA13, KYAT1, S100A6, CCDC81, CLCA4, KCNJ14, RINL, FHOD3, ZDHHC12, TAFA4, TMEM181, PIERCE1, SCN10A, ZNF516, ETNPPL, NAT8, TMEM97, PRDX4, ZNF205,
CDR2, LRRC8A, AKNA, GNPDA2, DNAH7, ABCC12, HFM1, ZSCAN29, BEAN1, ARHGEF15, METRN, SLC16A3, ANXA5, NBEAL2, ANXA1, ASB12, GLB1L, GALNT12, PLAAT1, AVIL, GJD4, ACTR5, SESN3, WDFY3, PENK,
PLK3, GIPC2, FLYWCH2, MEFV, HOXA3, CCR2, RPS6KB2, PPY, TAS2R40, FOXJ1, SCGB3A1, SDF2, PLBD2, SLC1A7, OCM, PGPEP1L, KIF5A, DOCK11, DHRS13, CA14, UGT2B17, SLC23A2, ZNF503, C1orf146, CABYR,
SPAST, C4orf36, CDK1, OGFOD3, MYOM2, SGSM1, TIGD4, CFAP161, MRPL51, TAS2R16, ANKFN1, CD48, ENPP2, KRT26, TIMP1, ZBTB7B, HIP1R, DDR1, PRSS21, RND1, ADAMTS3, LIPF, C16orf95, TMC7, CAMK2D,
ATOH1, PSMB11, KIAA0513, RALGDS, SH2D3C, PHEX, STK11, CUX2, TCAF2, PBK, PACC1, PIP5KL1, ANKRD22, RTL8C, COL15A1, NFATC1, ALDOA, PDGFRL, NCAPG, GPX4, ITGA3, TJP3, NRG4, LHFPL6, GOLGA4,
FBXO3, DRC4, MAB21L1, SH3TC1, TTF2, ZAN, CIB1, CLDN2, ZDHHC22, BHMT2, DPEP2, BLVRA, PI4K2A, SREBF1, TRIM42, TAPBP, CACNA2D2, STXBP1, FGF23, OMG, TM9SF4, ATPSCKMT, TKT, KRT40, CASQ2,
CHD6, MYO10, CCT7, MBIP, ATP11A, LRP2BP, OTX1, CYTIP, TNIP3, SOX13, POC1B, OR10V1, SGO2, NAA30, TAF4B, C16orf54, SLC25A43, LINGO4, BBC3, C6orf118, KCNH2, ABHD10, BPGM, IL7, STPG4,
LAMP1, ABCA4, SPOCK2, ARRDC5, MUSK, TMEM41B, DRC3, HCAR2, CYP3A7, INSIG1, ERICH1, AGTRAP, SLC8A3, DPT, MINAR1, HGS, ZNRF1, TMEM39A, FAM149A, PBX1, MSRB3, EDIL3, SH2B2, SLC38A2, ABLIM1,
DYNLT4, CAVIN4, MAPK9, GULP1, DNAAF9, PAPPA2, CAST, ACLY, USP43, PAPPA, TMEM145, TTC36, TICAM1, GK2, SLC22A24, GPR153, NOD1, GADD45B, GMNN, EVA1B, VEGFB, RNF213, ANO10, LOC102723899, PAQR6,
HPSE2, PPP4R1, SMAD7, PHACTR4, FGF12, TCF21, DNMBP, KLK6, BCL2, CPSF2, CTSV, EMC8, COCH, HHATL, DMRTA1, HEMGN, FDPS, BUB1B, SYT6, SLC25A25, EFR3B, TREX1, FAM216B, POLK, SDR9C7,
TAS2R41, PPEF2, NRG2, TNNI1, MTM1, ZNF839, GRID2IP, TLR2, TREX2, PLCE1, SPATA9, VWA8, LENG1, SULT6B1, KCNJ10, SIRT2, GALNTL5, ELAPOR2, TRIM50, MRGPRG, SRXN1, PODXL2, RIMS2, RASSF2, CCM2,
ANKRD34C, STEAP2
